Organism: Homo sapiens
Source: Enrichr library Rummagene signatures
Set type: gene sets mined from supplementary tables of open-access papers
Resource: https://rummagene.com/

Labelled down (263):
ABHD5 ABLIM3 ACTN3 ADAMTS18 AGAP1 ALKBH6 AMOTL1 ANAPC2 ANKRD23 ANKRD24 ARID3A ARMC5 ARMCX2 ARRDC1 ASTN2 ATL3 ATXN7 AVEN AWAT1 B9D2 BLTP1 BOLA1 C1QTNF3 CCDC150 CCDC28B
CCDC57 CD302 CDC27 CDC42EP1 CDH15 CDHR1 CDK5R2 CEP43 CFAP47 CHMP2A CHRFAM7A CHRNA7 CLDN8 CNOT9 COBLL1 COL15A1 COPS3 COQ10B COQ2 COQ8B CORO1C CPAP CTAGE1 CTAGE15 CTAGE4
CTAGE6 CTAGE8 CTAGE9 CTRB1 CTRB2 CTRL CXCL11 CYP21A1P CYP21A2 CYRIB DENND1C DENND6A DHX37 DHX40 DMTN DOK6 DPAGT1 DPYD EEIG1 EFCC1 EIF5A2 ELOVL6 ENTREP2 ERG ERGIC2
EXOSC6 FAM3D FAM53C FBXO31 FFAR4 FGD2 FGF3 FOXI2 FSIP2 GABRR2 GAL3ST4 GCM1 GDF11 GJB5 GLRA1 GMFG GMPR GPHB5 GPM6B GPR141 GPR143 GPR85 GPX5 GRAMD1C GRPEL2
GSDMA H2AC7 H2BC5 HAT1 HDAC5 HEPH HHAT HIVEP2 HMOX2 HSD17B13 HSPE1 HTRA3 IGDCC4 IGHMBP2 IKBKG IRAG1 JAZF1 JCAD KCNG1 KCNH7 KCNS1 KCTD14 KIF18A KLRB1 KRT13
KRTAP19-3 LGR4 LLGL1 LRP12 LYL1 LYPD5 LYPD6 MADCAM1 MAGEB1 MAGEB2 MAGEB4 MAP2K3 MARK3 MATR3 MIA2 MIPEP MITF MOSPD1 MPP4 MSMO1 MTHFD2 MTRF1L MZT1 NCAPD2 NEFH
NFE2L2 NKAIN1 NRG2 NUDT10 NUDT11 OGFOD3 OMP OTOGL OXT P2RY13 PANK4 PARS2 PCDHB10 PCDHB9 PCED1B PCYT2 PDHA1 PDP1 PFKFB4 PHF10 PHIP PHRF1 PIN1 PLLP PLPP1
PLSCR3 PMPCB POLR3C PPIL4 PPM1N PPP2R3C PRADC1 PRDM7 PRDM9 PRICKLE2 PTCHD1 PTHLH PTPN5 PYGM R3HDM2 RAB1B RAB1C RAP1A RBFA REG1A REG1B RIBC2 RIPOR2 RNF128 RNF149
RNF157 RPS3 RUFY1 SAMD3 SCGB3A1 SCGB3A2 SCML4 SCN3A SDE2 SGPL1 SH3GL2 SLC25A14 SLC25A22 SLC39A13 SLC52A3 SLC5A1 SLC5A12 SLC67A2 SLC6A4 SLC7A9 SMC3 SNAPIN SNRPG SNRPGP15 SPAG5
SPAG6 SPATA19 ST6GALNAC5 SUSD6 SYNJ2 TACR3 TBX21 TEDC1 TMEM63B TMEM87B TNNI3 TOMM7 TPH1 TPR TSR3 TTC23L TTC9 TUFM TUT7 TWSG1 TYMS UBE2D3 UBIAD1 UMODL1 VEPH1
WAS XPO1 XRN2 ZC3H18 ZCCHC7 ZFHX3 ZFP62 ZHX1 ZNF292 ZNF354C ZNF593 ZNF670 ZNF784

Gene list: PMC3849041-1471-2164-14-635-S4.docx-0-Supplemental Table 2 List Of Transcripts Resulting Down-Expressed In The Cluster 2 1
Study: PMC3849041
